# TRILOSTANE

Organism: Homo sapiens
Source: DGIdb

Targets (6):
- AR (androgen receptor): DTC
- NFE2L2 (NFE2 like bZIP transcription factor 2): DTC
- HSD3B1 (hydroxy-delta-5-steroid dehydrogenase, 3 beta- and steroid delta-isomerase 1): TEND, TdgClinicalTrial
- ESR2 (estrogen receptor 2): TTD
- PTH (parathyroid hormone): NCI
- HSD3B2 (hydroxy-delta-5-steroid dehydrogenase, 3 beta- and steroid delta-isomerase 2): inhibitor; ChEMBL, TEND, TdgClinicalTrial
